Organism: Homo sapiens
Source: Probes & Drugs

Targets (11):
- HDAC1 (histone deacetylase 1): biochemical pActivity 6.87
- HDAC10 (histone deacetylase 10): cellular pActivity 6.39
- HDAC11 (histone deacetylase 11): biochemical pActivity 6.07
- HDAC2 (histone deacetylase 2): biochemical pActivity 6.57
- HDAC3 (histone deacetylase 3): cellular pActivity 6.39
- HDAC4 (histone deacetylase 4): biochemical pActivity 7.92
- HDAC5 (histone deacetylase 5): biochemical pActivity 8.38
- HDAC6 (histone deacetylase 6): biochemical pActivity 7.3
- HDAC7 (histone deacetylase 7): cellular pActivity 6.39
- HDAC8 (histone deacetylase 8): biochemical pActivity 5.6
- HDAC9 (histone deacetylase 9): cellular pActivity 6.39

Compound: LMK-235
